Set: MP:0005163 cyclopia
Species: Mus musculus
Database: Enrichr library MGI Mammalian Phenotype 2017
Set type: genes associated with a phenotype

Genes (10):
- Acvr2a (activin receptor IIA)
- Col2a1 (collagen, type II, alpha 1)
- Cripto (cripto, EGF-CFC family member)
- Disp1 (dispatched RND transporter family member 1)
- Fat1 (FAT atypical cadherin 1)
- Foxh1 (forkhead box H1)
- Pcsk6 (proprotein convertase subtilisin/kexin type 6)
- Pgap1 (post-GPI attachment to proteins 1)
- Twsg1 (twisted gastrulation BMP signaling modulator 1)
- Zic2 (zinc finger protein of the cerebellum 2)
